Transcription factor: CASP8AP2 (caspase 8 associated protein 2)
Species: Homo sapiens
Database: TFLink, small- and large-scale evidence

Targets (292):
MITD1, ARSK, GGPS1, RFX2, TPGS1, HSPA1L, ENPP3, MRPS15, MAF1, SOS1, PTPN21, SREK1IP1, FBXW5, COA6, HUS1, EEF1AKMT4-ECE2, SYF2, SMG5, MFN2, VPS9D1, COX16, MRPL39, OSGEPL1, TOR1AIP1, ZSCAN12,
C1GALT1, TSLIG3A, TGIF1, MRPL30, NUDT5, CHCHD2, EXD2, RPS24, CCDC7, SEC22B, TAF8, DNAJA3, NUCLEOLIN, ADPRHL1, PCDH15, PCID2, SLC4A1AP, ZMYM4, RNF31, CFAP221, SF3A3, BOLA1, H2AC4, NR1H2, EXOC8,
MAN2C1, DNAAF3, FRA10AC1, H1-2, GTF3C5, GSTCD, METTL15, C17orf75, ZNF12, CPOX, SNX16, PIK3R3, SAYSD1, ACE, DNAJC25-GNG10, PTRH1, ASPHD2, MED23, CYB561D2, PAAT, COX19, SBF1, EMG1, RBAK-RBAKDN, ZNF276,
NME2, PDE6D, SLC39A13, SSBP1, HSPE1, CLCN7, PHB2, CDC123, NT5C3A, PDRG1, FBXO33, CGGBP1, PKIG, ADAP2, MKRN3, KBTBD4, MRPL58, PTMS, PSMF1, BBX, RAB23, EIF4E2, GTF3C3, POR, COPS7B,
WDR31, PLXDC1, SNRPB2, TMEM242, HEMK2, TMEM41A, HSPA1A, TLN2, ANKMY2, ARID4B, ILF2, RNFT1, ALKBH3, TMEM167B, SLC8A1, MRPL40, FRAT1, WDR24, MROH8, STX16, ENKUR, TIPIN, ATP8A1, MYH9, AFF4,
TIGD1, ECE2, RAB18, STAT1, AP3S2, LIMA1, C8G, SECISBP2, MAP1LC3B, CCDC12, TOP3B, LSM5, CLIP1, DAGLB, C3orf38, SUPT7L, SPRTN, HSPA1B, NME1, CHTOP, MRPL44, CCND3, JRK, AAGAB, PSMD3,
DNTTIP2, CDC16, H1-1, RPL3, TRIP4, SELENOW, H2BC12, FBXO31, MRPS18C, MTBP, ZNF140, SNX12, H2AC20, HEXA, IQCH, H2BC14, DDX55, INTS13, H1-4, RBAK, TMEM79, TEFM, LTN1, RPN2, TUT1,
POLG, USP42, ZNF579, BZW2, HSPE1-MOB4, JMJD4, MTERF4, ZBTB17, CENPP, H2BC4, RPL37, TMEM101, EEF1AKMT4, NPRL2, DMAP1, BMS1, KNSTRN, H2AC6, RFC2, CBY1, FABP6, MRPS23, PCLAF, ANKRD13A, H4C1,
MRPL13, MRPL16, PSCA, SKIC3, GRPEL2, FBXO28, FAM227A, NSFL1C, ALG10B, RPS7, KANSL3, H2AC14, NOLC1, USP30, SNAP47, ETV2, INTS12, AGBL5, ANKRD26, LAS1L, CCAR2, SMG8, IQGAP1, UIMC1, SEPTIN7,
RCC1, SNRPD1, MRPS24, EID2B, CLTC, STK32C, TRMT2A, HIRA, FUS, CWC27, COMMD2, SCAF11, NOL8, NOXA1, ATP6V1H, EDF1, H2BC21, PEX3, NDUFS3, NFX1, ADAT2, SHARPIN, DNAJC25, HSPD1, PSTK,
ZNHIT3, ANKHD1, TSLIG3B, RABGGTA, KLHL27, NDUFC2, HMGXB4, THNSL1, ZNF195, NDUFC2-KCTD14, PDCD2L, TTC16, KLHL7, SUFU, DSTYK, H3C1, HPS4, CCDC57, EXD3, SCAF4, FAM222B, CUL4A, H2AC12, RANBP1, AP5Z1,
CAAP1, EXOSC3, TARS2, STX16-NPEPL1, ALG3, VPS25, PSME2, H2BC11, ZNFX1, POU2F1, ISY1, LRRC27, HELQ, FGFR1OP2, VPS51, DPM3, CORO7
